Organism: Mus musculus
Source: Alliance of Genome Resources disease annotations
Evidence codes: IEA electronic annotation

Associated genes (1):
- Prcd (photoreceptor disc component): implicated via orthology, IEA based on PRCD (Hsa)

Disease: retinitis pigmentosa 36
A retinitis pigmentosa that has material basis in mutation in the PRCD gene on chromosome 17q25.
Identifier: DOID:0110405
Synonyms: PRCD-RELATED DISORDERS; RP36
Parent terms: is a retinitis pigmentosa
